GO term: positive regulation of store-operated calcium channel activity
Species: Mus musculus
Database: Gene Ontology annotations
Description: Any process that activates or increases the frequency, rate or extent of store-operated calcium channel activity.
Identifier: GO:1901341
Synonyms: up regulation of store-operated calcium channel activity; up-regulation of store-operated calcium channel activity; upregulation of store-operated calcium channel activity
Parent terms: is a regulation of store-operated calcium channel activity; is a positive regulation of cation channel activity
Child terms with annotated genes: activation of store-operated calcium channel activity (6)
Aspect: biological process
Evidence codes: ISO sequence orthology; ISS sequence or structural similarity

Genes annotated directly (2):
- Bmp4 (bone morphogenetic protein 4): involved in, ISO
- Casq1 (calsequestrin 1): involved in, ISS; ISO

Further genes annotated to more specific terms (6):
- Asph (aspartate-beta-hydroxylase)
- Cracr2a (calcium release activated channel regulator 2A)
- Plcg2 (phospholipase C, gamma 2)
- Stim1 (stromal interaction molecule 1)
- Stim2 (stromal interaction molecule 2)
- Stimate (STIM activating enhancer)
